Gene class: Joubert syndrome
Species: Homo sapiens
Database: Human Protein Atlas

Genes (40):
AHI1, ANKS6, ARL13B, ARL3, ARMC9, B9D1, B9D2, CC2D2A, CEP104, CEP120, CEP290, CEP41, CPLANE1, CSPP1, FAM149B1, IFT74, INPP5E, KATNIP, KIAA0586, KIAA0753, KIF7, MKS1, NPHP1, OFD1, PDE6D,
PIBF1, RPGRIP1L, SUFU, TCTN1, TCTN2, TCTN3, TMEM138, TMEM216, TMEM218, TMEM231, TMEM237, TMEM67, TOGARAM1, TTC21B, ZNF423
